# decreased erythrocyte magnesium level

Organism: Mus musculus
Source: Mouse Genome Informatics, Mammalian Phenotype annotations of single-gene genotypes

decrease in the amount in red blood cells of magnesium

Genes whose perturbation gives this phenotype (2):
- Kel (Kell metallo-endopeptidase): Kel<tm1Slee>/Kel<tm1Slee> PMID:23122227
- Trpm7 (transient receptor potential cation channel, subfamily M, member 7): Trpm7<tm1Agry>/Trpm7<+> PMID:21045827

Identifier: MP:0012367
Parent terms: is a decreased circulating magnesium level; is a abnormal erythrocyte magnesium level
